Organism: Mus musculus
Source: Alliance of Genome Resources curated wild-type expression
Aspect: anatomical structure

Genes expressed here (6):
- Cldn1 (claudin 1): (TS28, immunohistochemistry) PMID:25340345
- Col28a1 (collagen, type XXVIII, alpha 1): (TS28, immunohistochemistry) PMID:20830809
- Flg (filaggrin): (TS28, immunohistochemistry) PMID:25340345
- Krt14 (keratin 14): (TS28, immunohistochemistry) PMID:25340345
- Krt76 (keratin 76): (TS28, immunohistochemistry) PMID:25340345; (TS28, knock-in reporter) PMID:25340345
- Tjp1 (tight junction protein 1): (TS28, immunohistochemistry) PMID:25340345

Structure: metapodial pad epidermis
Identifier: EMAPA:37355
Parent terms: part of metapodial pad
